Organism: Homo sapiens
Source: ChEA3, GTEx co-expression library
Content: the 300 genes whose expression follows the factor's most closely across GTEx samples

Co-expressed genes (300):
TBR1, RGS4, ATRNL1, KCNV1, CABP1, FAM163B, MPPED1, KCNS1, FAM81A, AGBL4, COL26A1, CBLN2, RORB, SERPINI1, GLRB, MCHR2, KCNC2, DLGAP1-AS4, KCTD16, SMIM43, CCK, CREG2, LINGO1, CHN1, RIMS3,
OLFM1, HTR2A, TMEM132D, RAB6B, KIF5A, LINC01234, ELAVL4, ANKRD24, PRKAR1B, ENC1, ADGRA1, C11orf87, TAFA2, HECW1, DPP10, NLK, GABBR2, LRFN2, SLITRK1, PTPRD-DT, PTPRT, OR14I1, ZNF365, PHF24, NELL1,
NCALD, YWHAH, LINC00507, HAPLN4, MIR124-2HG, LRRTM4, SYT1, SULT4A1, RTP1, LINC01007, HCN1, TESPA1, TAFA1, BHLHA9, CAMK2A, LMO4, KIAA1549L, VSNL1, NRG3, PNMA8B, MAP1A, VSTM2A-OT1, PNMA6A, DLGAP1, MGAT5B,
SYN1, RAB3A, LRFN5, NRGN, GAP43, LINC01123, SOHLH1, MAPK10, ATCAY, RPH3A, BRINP2, EIF4E1B, KALRN, CNIH3, RTN3, LINC01361, FXYD7, LINC01721, GRIN2A, R3HDM1, CACNG3, LRRC4C, ZDHHC22, GRIA3, C1orf216,
SYT13, GABRA3, KCNJ4, RXFP1, DLGAP2, KIF3C, OLFM3, SLC4A10, HTR3B, FRMPD4, SNCB, DPF1, CNTNAP2, CALM3, AK5, KCNS2, STX1A, PACSIN1, CLEC2L, SMIM10L2B, ERC2, CAMK2N1, FBXL2, CDK14, ELFN2,
PGBD5, LINC01476, NECAB1, NRCAM, IQSEC1, SCAMP5, PGM2L1, GRM7, FAIM2, SYP, KIF1A, LINC02217, CTNNA2, FAM120A2P, NRSN1, VSTM2A, PNMA2, TMEM14A, TAGLN3, SLC6A17, GNG3, TUBG2, BMERB1, NELL2, ARHGDIG,
BTBD8, BRSK1, PNMA3, MCHR1, EPHX4, C2orf80, STOML1, KIFAP3, MOAP1, NPM2, SYN2, CSMD1, NRSN2, KCNB2, ADCY1, DAGLA, LINC02043, NANOS3, GABRG2, FREM3, VWC2L, WSB2, SLITRK5, PPFIA2, IDS,
BEX5, SLC35F1, NCKIPSD, LINC01168, CALHM1, MCF2L2, YWHAG, NAP1L2, RHBDL3, CAMK1G, SPRYD3, RNF208, GRIA2, SNPH, CCDC184, KCNH3, NDFIP1, VPS41, KCNC4, ARHGEF9, ATL1, GDAP1L1, AJAP1, MLLT11, NAPB,
SEPTIN3, ADGRB2, MORN4, PFN2, SCN1A, SGTB, SNTG1, PLPPR5, VSTM2L, SERP2, CDIP1, NALF1, C2CD4C, RIMKLA, PCDH10, SVOP, VSTM5, KCNIP4, PAK3, HSD11B1L, NEFM, SV2B, SLC25A22, SLC17A7, GABRA1,
SCG3, CDK5R1, LINC01122, SYNGR3, TOLLIP, GRIN1, LINC01164, GPR26, WDR7, SEPTIN5, CEND1, CNTNAP5, LIMK1, RAP2A, CHST1, HS3ST4, CDH9, GPR45, CSRNP3, MAP2, LINC02389, CHRNB2, ADGRB1, MAGEE1, CADM2,
NSF, PI4KA, C1QL3, RTN1, LY86-AS1, FOXG1, BEND5, CACNG7, ELAVL2, KCNIP3, TMOD2, KCNA2, PNMA8A, NALCN, RNF11, REEP5, ASPNAT, ATP6V1C1, EPHA5, SV2A, SYNJ1, KIAA1549, LINC01793, TMEM132B, CTNND2,
VAMP2, APBA1, FBXO41, ABAT, PHYHIPL, AAK1, TPPP, INA, CAMK1D, CTXN2, SEMA4F, LRRTM2, NRXN1, CHRM1, NR2F1-AS1, KCNAB2, NEUROD6, MDGA2, DNM1, KCNQ3, KCNH5, PPP2R2B, MAPK9, EHD3, DBNDD1

Transcription factor: POU6F2 (POU class 6 homeobox 2)
